# ATP-binding cassette (ABC) transporter complex

Organism: Homo sapiens
Source: Harmonizome dataset GO Cellular Component Annotations 2025
Set type: cellular component
Association: gene-cellular component associations from curated gene annotations
Measurement: association by literature curation

A complex for the transport of metabolites into and out of the cell, typically comprised of four domains; two membrane-associated domains and two ATP-binding domains at the intracellular face of the membrane, that form a central pore through the plasma membrane. Each of the four core domains may be encoded as a separate polypeptide or the domains can be fused in any one of a number of ways into multidomain polypeptides. In Bacteria and Archaebacteria, ABC transporters also include substrate binding proteins to bind substrate external to the cytoplasm and deliver it to the transporter. (Gene Ontology, GO_0043190)

Genes (6):
ABCB8, ABCG5, ABCB6, ABCG8, ABCA2, ABCD4

Link: http://amigo.geneontology.org/amigo/term/GO:0043190
